muscle cell of A1-7 dorsal oblique muscle 1
Drosophila melanogaster, Alliance of Genome Resources curated wild-type expression

Any muscle cell (FBbt:00005074) that is part of some A1-7 dorsal oblique muscle 1 (FBbt:00058437).

Identifier: FBbt:00000609
Synonyms: A1-7 deo4 cell; A1-7 DO1 cell; muscle cell of A1-7 dorsal external oblique 4
Parent terms: is a A1-7 dorsal oblique muscle cell; is a muscle cell of dorsal oblique muscle 1; part of A1-7 dorsal oblique muscle 1
Child terms with annotated genes: muscle cell of abdominal 2 dorsal oblique muscle 1 (1); muscle cell of abdominal 7 dorsal oblique muscle 1 (1)

Genes expressed here (3):
- caps (capricious): (embryonic stage, in situ reporter) PMID:9641918; (embryonic stage, RNA in situ) PMID:9641918
- Ip6k (Inositol hexakisphosphate kinase): (third instar larval stage, in situ reporter)
- ko (knockout): (embryonic stage 16, RNA in situ) PMID:9311990; (embryonic stage 15, RNA in situ) PMID:9311990; 2 more

Further genes annotated to more specific terms (1):
- mtSSB (mitochondrial single stranded DNA-binding protein)
